Disease: Irritable Bowel Syndrome
Species: Homo sapiens
Database: DisGeNET, all sources
UMLS: C0022104
Class: Disease or Syndrome

Score 0.3 or more (3):
IL10, TPSAB1, MAGI2

Score 0.1 to 0.3 (18):
- CRHR1 (corticotropin releasing hormone receptor 1)
- CRHR2 (corticotropin releasing hormone receptor 2)
- HTR7 (5-hydroxytryptamine receptor 7)
- NOS3 (nitric oxide synthase 3)
- MLXIPL (MLX interacting protein like)
- PDIA3 (protein disulfide isomerase family A member 3)
- RPSA (ribosomal protein SA)
- IKBKG (inhibitor of nuclear factor kappa B kinase regulatory subunit gamma)
- CRH (corticotropin releasing hormone)
- IL1B (interleukin 1 beta)
- IL6 (interleukin 6)
- POMC (proopiomelanocortin)
- SLC6A4 (solute carrier family 6 member 4)
- TNF (tumor necrosis factor)
- TRPV1 (transient receptor potential cation channel subfamily V member 1)
- TNFSF15 (TNF superfamily member 15)
- ACAD8 (acyl-CoA dehydrogenase family member 8)
- AFG2A (AAA ATPase AFG2A)

Score below 0.1, mostly text-mined (408):
BDNF, GCG, HTR3A, TPH1, NOD2, COMT, CXCL8, OPN1SW, CNR1, F2RL1, GNB3, IL1A, NGF, SI, GLP1R, GUCY2C, IFNG, IL17A, SCN5A, TAC1, TLR4, VCL, C1QL1, OR2AG1, IL23R,
ETFA, FAAH, NR3C1, HP, IL13, ITGAX, MUC1, PRSS3, PYY, CXCL12, SST, TGFB1, TPMT, VIP, ATG16L1, TRPV4, NLRP6, MIR29A, LINC02210-CRHR1, STIN2-VNTR, CD14, CDH1, CHGA, CNR2, CRP,
ESR1, F2R, FAP, FGFR4, GDNF, GHSR, GJA1, HLA-B, HTR2A, HTR4, IL2RA, IL4, IL18, KRT8, LCT, MPO, NPY, NPR3, ABCB1, SERPINA1, PRKCD, PTGS2, PTPN2, RARRES2, RET,
S100A10, CLEC11A, TLR2, TLR5, XDH, CXCR4, NR1I2, APLN, CLDN1, DLG5, FGF19, TBC1D9, SYNM, NEUROG3, FOXP3, TREM1, EHMT1, TPH2, GPBAR1, NKX2-3, ZGLP1, LOC110806262, ACHE, ADA, ADCY1,
ADORA2A, ADORA2B, ADRA1A, ADRA2A, ADRA2B, AGA, AGER, AHSG, AIF1, ALCAM, AKR1B1, ANK1, BIRC2, XIAP, AQP8, AQP1, AQP3, AQP6, ARSA, BCL2, TNFRSF17, BRS3, C3, CAD, CALCA,
CALCR, CAMP, CASP3, CASR, CAT, RUNX3, CBS, CCK, MS4A1, CD80, CD68, CDC42, CDKN3, CFL1, CGA, CHRNA5, CLCN5, CLDN7, CRHBP, CSF2RA, CTSB, CTSL, CTSS, CX3CR1, CYP2B6,
ACE, DECR1, DMBT1, DMD, SLC26A2, EDNRA, EGR1, EPHB2, ESR2, F2, FABP4, FDXR, FUS, FYN, GATA3, GFRA3, CBLIF, GJB2, GLB1, GLI1, GLUL, GNRH1, GOT2, CXCR3, GPR42,
GRIA1, GRIN2A, GRIN2B, GRM7, HGD, HIF1A, HLA-DRB1, HMGB1, HSD11B1, HSD11B2, HSPD1, HTR1B, HTR2B, IL1RN, IL2, IL9, ING1, ISG20, KIR2DS1, KIR2DS5, KIR3DS1, KIT, KIF22, LCN2, LRP5,
CYP4F3, MBL2, MCM6, KITLG, MIF, MLH1, MME, MMP2, MMP9, MOS, MSI1, MST1, MT-CO2, MTHFR, MYLK, CEACAM6, NCF2, NELL1, NFKBIA, NOS1, NOS2, OPRK1, OXT, OXTR, P2RY1,
P2RY2, PRDX1, PEPD, CFP, SLC25A3, PIK3CA, PIK3CB, PIK3CD, PIK3CG, PKM, PLEK, PON1, PRSS1, PRTN3, RAC2, MOK, RAN, RELA, S100A8, S100A9, SCT, CCL11, CCL16, CXCL11, SLC6A2,
SLC9A1, SLC11A1, SNRPB, SOD1, SSTR4, ST14, STAT6, SYT1, TESK1, TFF3, TFRC, TG, TGFBR2, TH, THAS, THOP1, TNFRSF1B, TST, VEGFA, EZR, BEST1, WNT1, XBP1, CDR3, FZD4,
TNFRSF25, IL18R1, PER2, ENDOU, TRPA1, KALRN, F2RL3, CLDN2, KCNQ4, LPAR2, NHERF1, ADIPOQ, ITM2B, NAPSA, HDAC4, BCLAF1, CELA3A, EBI3, ABCC4, UBD, CXCR6, TNFSF13B, TRAF3IP2, PLK2, CCR9,
AKAP13, COPE, DKK1, MAST3, SSPOP, ACSBG1, SIRT1, LPAR3, CADM1, APOL2, PART1, SUMF2, PTPN22, IGLV5-48, REM1, FLVCR1, SETD2, SCG3, TBX21, NXPH1, IBD4, IBD5, HSPA14, MAGEC2, IL23A,
GDE1, TLR9, KRT20, TUG1, SLC52A1, ANO1, PACC1, NUDT15, GSDMB, LANCL2, NSFL1C, KCNQ5, ACKR3, PELI1, KIR2DL5A, LGR6, SLC5A7, GAS5, PROK2, PIEZO2, GORASP1, WNK1, SLC52A2, NLRX1, COL18A1,
MAP1LC3B, HAVCR2, MYLK2, FATE1, MYLK3, PRDM6, NLRP3, FCRL3, SSX2IP, MRGPRX2, MRGPRX3, MRGPRX4, EXOSC6, NMS, RBM45, GPR151, RNF183, SIRPA, PWAR1, CDAN1, IL34, ANKRD30BP2, KLB, OXER1, CT83,
LTO1, GPRC6A, STH, MRGPRX1, NEAT1, HTR3E, CELIAC2, IRGM, MIR106A, MIR10A, MIR130B, MIR132, MIR150, MIR155, MIR181C, MIR22, MIR24-1, VN1R17P, GPR166P, MIR148B, MIR342, KIR2DL5B, MIR490, MIR510, LINC00273,
H3P37, KRT8P3, IBD20, OCLN, PSC, IFNG-AS1, LOC102724560, MTCO2P12
